# familial focal epilepsy with variable foci 2

Organism: Drosophila melanogaster
Source: Alliance of Genome Resources disease annotations
Evidence codes: IEA electronic annotation

A familial focal epilepsy with variable foci that has material basis in heterozygous mutation in the NPRL2 gene on chromosome 3p21.

Associated genes (1):
- Nprl2 (Nitrogen permease regulator-like 2): implicated via orthology, IEA based on NPRL2 (Hsa) | implicated, CEA (P{TRiP.HMC04854}unspecified) PMID:37071290

Identifier: DOID:0081422
Synonyms: FFEVF2; NPRL2-RELATED CONDITION
Parent terms: is a familial focal epilepsy with variable foci
